GO term: calcium ion transmembrane transporter activity
Species: Candida albicans SC5314
Database: Gene Ontology annotations
Description: Enables the transfer of calcium (Ca) ions from one side of a membrane to the other.
Identifier: GO:0015085
Parent terms: is a metal ion transmembrane transporter activity
Child terms with annotated genes: calcium channel activity (5); P-type calcium transporter activity (2); calcium:monoatomic cation antiporter activity (2)
Aspect: molecular function
Evidence codes: IBA biological aspect of ancestor

Genes annotated directly (1):
- GDT1 (putative ribosome biosynthesis protein): enables, IBA

Further genes annotated to more specific terms (9):
- YVC1 (Yvc1p)
- CAALFM_CR10800CA (uncharacterized protein)
- CCH1 (Cch1p)
- VCX1 (Vcx1p)
- YBH3
- FLC2 (flavin adenine dinucleotide transporter)
- PMC1 (calcium-transporting ATPase)
- MID1 (Mid1p)
- PMR1 (Ca(2+)/Mn(2+)-transporting P-type ATPase)
